# regulation of melanin biosynthetic process

Organism: Bos taurus
Source: Gene Ontology annotations
Aspect: biological process
Evidence codes: IEA electronic annotation; ISS sequence or structural similarity

Any process that alters the frequency, rate or extent of the chemical reactions and pathways resulting in the formation of melanin.

Genes annotated directly (2):
- CTNS (cystinosin, lysosomal cystine transporter): involved in, ISS
- MFSD12 (major facilitator superfamily domain containing 12): involved in, IEA

Further genes annotated to more specific terms (8):
- ATP7A (ATPase copper transporting alpha)
- GIPC1 (GIPC PDZ domain containing family member 1)
- PMEL (premelanosome protein)
- WNT5A (Wnt family member 5A)
- TYRP1 (tyrosinase related protein 1)
- ZEB2 (zinc finger E-box binding homeobox 2)
- RAPGEF2 (Rap guanine nucleotide exchange factor 2)
- MC1R (melanocortin 1 receptor)

Identifier: GO:0048021
Synonyms: regulation of melanin anabolism; regulation of melanin biosynthesis; regulation of melanin formation; regulation of melanin synthesis
Parent terms: is a regulation of secondary metabolite biosynthetic process
Regulates: regulates melanin biosynthetic process
Child terms with annotated genes: negative regulation of melanin biosynthetic process (3); positive regulation of melanin biosynthetic process (6)
